Organism: Danio rerio
Source: Gene Ontology annotations
Aspect: biological process
Evidence codes: IEP expression pattern; IGI genetic interaction; IMP mutant phenotype

Genes annotated directly (17):
- atoh1a (atonal bHLH transcription factor 1a): acts upstream of or within, IMP PMID:17166920
- cav1 (caveolin 1): acts upstream of or within, IMP PMID:17550965
- cib2 (calcium and integrin binding family member 2): acts upstream of or within, IMP PMID:23023331
- dkk1a (dickkopf WNT signaling pathway inhibitor 1a): acts upstream of or within, IMP PMID:23891113
- htt (huntingtin): acts upstream of or within, IMP PMID:19797250
- kif3b (kinesin family member 3B): acts upstream of or within, IMP PMID:22308397
- neurog1 (neurogenin 1): acts upstream of or within, IMP PMID:17443814
- ocrl (OCRL inositol polyphosphate-5-phosphatase): acts upstream of or within, IMP PMID:22228094
- pcsk5a (proprotein convertase subtilisin/kexin type 5a): acts upstream of or within, IMP PMID:20882679
- rgs18 (regulator of G protein signaling 18): acts upstream of or within, IMP PMID:22308195
- scrib (scribble planar cell polarity protein): acts upstream of or within, IMP PMID:31488837
- slc26a2 (solute carrier family 26 member 2): acts upstream of or within, IMP PMID:26375458
- tmc2b (transmembrane channel-like 2b): involved in, IEP PMID:25114259
- tomt (transmembrane O-methyltransferase): acts upstream of or within, IMP PMID:9491988
- top2b (DNA topoisomerase II beta): acts upstream of or within, IMP PMID:31198993
- vangl2 (VANGL planar cell polarity protein 2): acts upstream of or within, IGI with wnt11 PMID:31488837; IGI with ZFIN:ZDB-GENO-200617-6 PMID:31488837; IMP PMID:31488837; IMP PMID:33377867
- wnt5b (wingless-type MMTV integration site family, member 5b): acts upstream of or within, IMP PMID:22308195

Further genes annotated to more specific terms (42):
- irf7 (interferon regulatory factor 7)
- mcoln1b (mucolipin TRP cation channel 1b)
- dcdc2b (doublecortin domain containing 2B)
- lmln (leishmanolysin like peptidase)
- abcb6a (ATP binding cassette subfamily B member 6 (LAN blood group) a)
- ybx1 (Y box binding protein 1)
- stat3 (signal transducer and activator of transcription 3 (acute-phase response factor))
- atp6v0d1 (ATPase H+ transporting V0 subunit d1)
- rspo3 (R-spondin 3)
- phf8 (PHD finger protein 8)
- slc12a5b (solute carrier family 12 member 5b)
- s1pr2 (sphingosine-1-phosphate receptor 2)
- pho (phoenix)
- abhd12 (abhydrolase domain containing 12, lysophospholipase)
- irx4a (iroquois homeobox 4a)
- mcoln1a (mucolipin TRP cation channel 1a)
- prox1a (prospero homeobox 1a)
- lef1 (lymphoid enhancer binding factor 1)
- llgl2 (LLGL scribble cell polarity complex component 2)
- gpr156 (G protein-coupled receptor 156)
- smad5 (SMAD family member 5)
- gmds (GDP-mannose 4,6-dehydratase)
- smpx (small muscle protein X-linked)
- lbx2 (ladybird homeobox 2)
- neurod1 (neuronal differentiation 1)
- tnfrsf19 (tumor necrosis factor receptor superfamily, member 19)
- slc4a2b (solute carrier family 4 member 2b)
- otofb (otoferlin b)
- anos1b (anosmin 1b)
- atp11a (ATPase phospholipid transporting 11A)
- hcn1 (hyperpolarization activated cyclic nucleotide gated potassium channel 1)
- atp2b1a (ATPase plasma membrane Ca2+ transporting 1a)
- llgl1 (LLGL scribble cell polarity complex component 1)
- tmem132e (transmembrane protein 132E)
- lrp5 (low density lipoprotein receptor-related protein 5)
- shroom3 (shroom family member 3)
- lhfpl5b (LHFPL tetraspan subfamily member 5b)
- insm1a (INSM transcriptional repressor 1a)
- trrap (transformation/transcription domain-associated protein)
- anos1a (anosmin 1a)
- slc44a4 (solute carrier family 44 member 4)
- slc33a2 (solute carrier family 33 member 2)

GO term: neuromast development
The process whose specific outcome is the progression of the neuromast over time, from its formation to the mature structure. The neuromast is the sensory organ of the lateral line and is composed of a population of sensory hair cells, and nonsensory supporting cells and mantle cells. Neuromasts are located superficially on the epithelium or in lateral line canals.
Identifier: GO:0048884
Parent terms: is a sensory organ development; part of lateral line development
Child terms with annotated genes: neuromast deposition (9); neuromast hair cell differentiation (28); neuromast mantle cell differentiation (1); anterior lateral line neuromast development (2); posterior lateral line neuromast development (24)
